Gene list: CBR3
Species: Homo sapiens
Database: Harmonizome dataset Pathway Commons Protein-Protein Interactions
Description: carbonyl reductase 3. Carbonyl reductase 3 catalyzes the reduction of a large number of biologically and pharmacologically active carbonyl compounds to their corresponding alcohols. The enzyme is classified as a monomeric NADPH-dependent oxidoreductase. CBR3 contains three exons spanning 11.2 kilobases and is closely linked to another carbonyl reductase gene - CBR1. [provided by RefSeq, Jul 2008] (NCBI Entrez Gene Database, 874)
Link: http://www.ncbi.nlm.nih.gov/gene/874
Set type: interacting protein
Association: protein-protein associations from low-throughput or high-throughput protein-protein interaction data
Measurement: association by data aggregation

Genes (584):
HNRNPA0, PPA1, USP3, KRT6A, YTHDC2, RPN1, RPL10, PRMT1, TAGLN2, U2SURP, RAB7A, S100A16, TRA2A, CAPZB, SPTBN1, DNAJB1, NXF1, F7, RPL10A, PRPF19, ENO1, FLG2, VTN, DDX24, RO60,
TMED10, TRIM21, SEC24C, ATP5F1A, RPL23A, RPS25, PRDX2, ACOX1, ATG7, FASN, FAM91A1, FAU, RAB35, CCT8, SLC25A3, LGALS7B, RPS2, GABARAP, PGAM2, YAE1, EIF5A, TUBA4A, PLS3, GYG1, CPSF6,
RPL13A, DCUN1D1, SNRPD2, RBM39, CBS, DDX3X, RBBP6, GABARAPL1, KRT3, ATP5F1C, SNRNP70, RCBTB1, CAT, IPO5, AHCY, MSH6, RPS4X, S100A8, KBTBD6, TOP1, YBX3, PPP2R1A, NPM1, RPS14, SNRPC,
ALDH2, LDHA, KRT17, GPC4, RBM14, RUVBL2, GART, PCBP2, RPS6, ELAVL1, BCKDHA, PRKAG1, RPL7A, HSPB1, VDAC2, PRMT5, SDHA, NKRF, PSMB1, PLOD3, NEDD4, HSDL2, RPL23, TENM3, PABPC4,
EIF3D, SRSF1, PSMB2, CANX, DHX57, CNN3, MPP2, DNAAF4, EEF1A2, KCNH2, SEC24A, HACD3, SRSF5, PUF60, KRT16, WDR11, HNRNPAB, NBR1, U2AF2, CRKL, LGALS3BP, ATG4B, RSL1D1, NUDT16L1, RBM34,
PHGDH, TAF15, RPL7L1, LSM2, EEF2, XRN2, EXOSC9, YWHAB, SQSTM1, DUT, IGF2BP2, SEC23A, ACTA2, IMPDH2, SERPINB2, RPL5, RPS17, AHNAK, HNRNPF, GNAL, NUCLEOLIN, GSTP1, HNRNPK, NOP2, RAB15,
YWHAQ, SF3B3, RAB39A, PRDX1, DDX27, UBA52, RPL24, RPL21, DAP3, PKLR, NIPSNAP2, CKB, TUFM, RPS15A, NUP88, SDHB, DLAT, NIP7, PRKAA1, TPI1, RCC2, APOBEC3B, SRSF10, LRP1, TGM1,
TIAL1, LARP1, GLA, DDX5, ACACA, POLR1A, DDX21, SSB, CUL3, SNRNP200, PHB1, KARS1, DDOST, IGF2BP1, KRT2, YBX1, AGO1, ATP5PO, PRDX3, BCAS2, RPL13, IARS1, HADHA, PKP1, KRT77,
NUDT1, HSD17B4, EEF1G, TSR2, RPL19, KRT75, HAT1, BAG4, CHD4, MIF, RPS24, UNC80, NACA, IGF2BP3, NUDT21, PCBD1, THOC6, HSP90AB1, TUBB4B, PPP2CA, EIF6, SERPINB3, SUPT16H, KRT82, HSPA9,
SERBP1, ILF2, HNRNPH2, CLTCL1, NUP214, RPS8, FUS, NSMAF, C18orf32, RPL26L1, SNRPD1, ACADM, TUBB1, NIF3L1, QPCT, POF1B, TBC1D2B, GNL3, GAPDH, PRDX6, RPS19, TUBB, SNRPE, SRP14, KRT9,
ENO2, WDR45B, DSC2, KRT10, CALR, FNIP1, PRPF38B, TXN, ATP5MG, RPL18, SEC23B, HSP90AA2P, LMNA, RPF2, PRRC2C, PLOD1, RPS7, EIF3B, PRPF6, DAZAP1, BUB3, POFUT2, H2BC13, ACTBL2, CYP4Z2P,
SLK, MDH2, GNA13, IGKV1-5, GAR1, RPTN, RPL14, HADHB, KEAP1, SGK1, HSD17B10, HSPA6, DSG1, S100A11, S100A9, KRT6C, SRSF3, ANXA7, YWHAZ, GFAP, EIF5A2, RPS10, SERPINB13, ZNF510, EXOSC2,
EXOSC10, HNRNPDL, RPS20, RNMT, ANXA2, ATP5F1B, DLD, GRWD1, H4C6, EIF4G1, PRPF39, PKM, CDC5L, SPTAN1, SYNCRIP, PWP1, RPL8, RPS5, FLCN, EIF4A1, HNRNPH1, DHX9, MYBBP1A, CLTC, PSMC3,
AGO2, LLGL1, DDB1, EFTUD2, PCBP1, MTHFD1, SERPINB4, NUP210, SNRPB, PDHB, U2AF1, DHX15, PRRC2B, WDR77, MYH9, HNRNPA3, AGL, IGHM, RRS1, EXOSC1, EEF1B2, HSPA4, EWSR1, NIPSNAP1, WDFY3,
RPL12, MTREX, ARIH2, ZC3HAV1L, JUP, EIF3A, CSTB, RPL11, PABPC1, RBMXL2, HNRNPR, HNRNPD, COA6, CFL1, VIM, RPS9, PGK1, PAICS, RCN2, WBP2, EXOSC4, WDTC1, EPPK1, CCT4, YTHDF2,
FTSJ3, ALYREF, XRCC6, EIF3C, PFN2, ARG1, NAP1L1, RPL3, H1-10, GMPPA, COXFA4, PLRG1, TF, EIF3G, H2AZ2, TEX10, HSP90B1, TIMM50, GTF2I, RDX, TBC1D15, ANXA1, PABPN1, TRAP1, RPL22,
SAMHD1, RPS13, ZC3H4, DGAT2L7P, NME1, FBL, LGMN, SFN, HSPD1, ANXA4, RPS16, HSPA7, PSME3, SFPQ, GYS1, CTSA, PFN1, RPL28, MYL6, RTCB, SSBP1, GABARAPL2, RPL15, SRRT, HPRT1,
YWHAE, HNRNPU, RPL4, DDX17, HNRNPC, C1QBP, KRT1, PSMA6, AIFM1, RPS18, ACTB, H2AC4, PRPH, RAB3GAP2, CARM1, H2BC21, BRIX1, DDX1, TNRC6B, ALDH3A2, LETM2, TEFM, RPL10L, HSPE1, EEF1A1,
MATR3, DNAJA1, FLNA, SNRPD3, FLNB, RPLP0, KRT4, RPS3, DSP, HNRNPA1, RPL37A, EIF3H, KYAT3, PRKDC, SSR4, H1-2, PLEC, PTBP1, HNRNPUL1, TSR1, RPL27, RPLP2, UBC, PRH2, XRCC5,
KHSRP, CTPS1, ANK2, GPC6, ILF3, HSPA5, TUBA1C, SRSF7, SLC25A6, RIMBP2, GRSF1, RPS23, SLC25A5, EPDR1, IGHG2, RPL36, PRDX4, HSPA1B, KRT6B, KRT76, ALDOC, HSPH1, NEK9, KRT24, PDIA6,
HP1BP3, HLA-B, RPL6, TOR1AIP2, RANBP6, CIRBP, MOV10, RFC5, STBD1, KRT5, PDIA3, DCD, TIA1, SRRM2, TCP1, ECH1, RPL30, HSPA8, CALML5, DKC1, TMEM160, PRKCZ, PSMB5, C8orf33, DHX30,
CCT2, SNRPA, TFG, PIP, KRT71, TUBB2A, HSP90AA1, CYP2C8, CDK4, DNAJC10, PSMC4, SMARCB1, PPP2R2B, HNRNPL, NXN, CLIC1, CPSF1, HSPA1L, ALDH9A1, SNRPG, PDXK, RAB33B, ATG3, RPL18A, RPL31,
ATP1A2, GSN, PRKCI, KRT13, POLR2A, ALB, PPP1CC, ARF1, RPLP1, H1-0, HNRNPM, RBM28, LYAR, HNRNPH3, RRP1, RAB1A, SF3B1, EIF3I, KRT14, HNRNPA2B1, AMPD1, EZR, RBBP4, PPIA, G3BP1,
MCM5, SEC24B, MCM3, CAD, CTSD, CCT3, NCOA7, DOK1, ACTN1
